Relations of Homo sapiens CENPP in curated interaction databases, through Pathway Commons

CENPP interacts with ATP6V0D2 (IntAct/BioGRID) [PMID 32296183]; BACH2 (IntAct/BioGRID) [PMID 32296183]; C2orf88 (IntAct/BioGRID) [PMID 32296183]; CCDC33 (BioGRID) [PMID 25416956, 32296183]; CCDC85B (IntAct/BioGRID) [PMID 32296183]; CENPH (IntAct/BioGRID) [PMID 16622420, 24981860]; CENPI (BioGRID) [PMID 16622420]; CENPM (BioGRID) [PMID 16622419]; CENPN (BioGRID) [PMID 16622419]; CENPO (IntAct/BioGRID) [PMID 16622420, 25416956, 26186194, 26496610, 28514442, 32296183 and 1 more]; CENPQ (IntAct/BioGRID) [PMID 16622420, 26186194, 26496610, 28514442, 33961781]; CENPU (IntAct/BioGRID) [PMID 16622419, 16622420, 21454580, 26186194, 26496610, 28514442 and 1 more]; CEP44 (IntAct/BioGRID) [PMID 32296183]; DDIT4L (IntAct) [PMID 32296183]; GOLGA2 (IntAct/BioGRID) [PMID 25416956]; HAUS1 (IntAct/BioGRID) [PMID 32296183]; INA (BioGRID) [PMID 26186194]; ITGB3BP (IntAct/BioGRID) [PMID 16622420, 26186194, 26496610, 28514442, 33961781]; KIAA1328 (IntAct/BioGRID) [PMID 32296183]; KLC3 (IntAct/BioGRID) [PMID 25416956]; LMNA (BioGRID) [PMID 24623722]; MBD3 (IntAct/BioGRID) [PMID 32296183]; MDC1 (IntAct/BioGRID) [PMID 29656893]; NHLH1 (IntAct/BioGRID) [PMID 25416956, 32296183]; NTAQ1 (IntAct/BioGRID) [PMID 32296183].
CENPP interacts with PEX19 (IntAct/BioGRID) [PMID 26186194, 28514442, 33961781]; PKNOX2 (IntAct/BioGRID) [PMID 32296183]; POLR3K (IntAct/BioGRID) [PMID 32296183]; RNF126 (BioGRID) [PMID 32296183]; RPIA (IntAct/BioGRID) [PMID 25416956, 32296183]; RPL28 (BioGRID) [PMID 33961781]; SERTAD3 (IntAct/BioGRID) [PMID 32296183]; SRSF5 (BioGRID) [PMID 33961781]; STAU1 (BioGRID) [PMID 36232890]; STXBP1 (IntAct/BioGRID) [PMID 32296183]; SYCE1L (BioGRID) [PMID 32296183]; TEX11 (IntAct/BioGRID) [PMID 25416956]; TOX2 (IntAct/BioGRID) [PMID 32296183]; USHBP1 (IntAct/BioGRID) [PMID 25416956, 32296183]; ZNF341 (IntAct/BioGRID) [PMID 25416956]; ZNF765 (IntAct/BioGRID) [PMID 32296183].
CENPP is in a complex with CENPC (IntAct/CORUM) [PMID 14681455, 16622419, 18007590, 18097444, 36085283]; CENPH (IntAct/CORUM) [PMID 14681455, 16622419, 16622420, 18007590, 18097444, 36085283]; CENPI (IntAct/CORUM) [PMID 14681455, 16622420, 18007590, 18097444, 36085283]; CENPK (IntAct/CORUM) [PMID 14681455, 16622419, 16622420, 18007590, 18097444, 36085283]; CENPL (IntAct/CORUM) [PMID 14681455, 16622419, 16622420, 18007590, 18097444, 36085283]; CENPM (IntAct/CORUM) [PMID 14681455, 16622419, 16622420, 18007590, 18097444, 36085283]; CENPN (IntAct/CORUM) [PMID 14681455, 16622419, 16622420, 18007590, 18097444, 36085283]; CENPO (IntAct/CORUM) [PMID 14681455, 16622419, 16622420, 18007590, 18097444, 36085283]; CENPQ (IntAct/CORUM) [PMID 14681455, 16622419, 16622420, 18007590, 18097444, 36085283]; CENPS (IntAct/CORUM) [PMID 14681455, 16622419, 18007590, 18097444, 36085283]; CENPT (IntAct/CORUM) [PMID 14681455, 16622419, 18007590, 18097444, 36085283]; CENPU (IntAct/CORUM) [PMID 14681455, 16622419, 16622420, 18007590, 18097444, 36085283]; CENPW (IntAct) [PMID 14681455, 18007590, 18097444, 36085283]; CENPX (IntAct) [PMID 14681455, 18007590, 18097444, 36085283]; ITGB3BP (IntAct/CORUM) [PMID 14681455, 16622419, 16622420, 18007590, 18097444, 36085283].